Organism: Drosophila melanogaster
Source: Alliance of Genome Resources disease annotations
Evidence codes: IEA electronic annotation

Associated genes (5):
- Vha16-4 (Vacuolar H[+] ATPase 16kD subunit 4): implicated via orthology, IEA based on ATP6V0C (Hsa)
- Vha16-1 (Vacuolar H[+] ATPase 16kD subunit 1): implicated via orthology, IEA based on ATP6V0C (Hsa)
- Vha16-3 (Vacuolar H[+] ATPase 16kD subunit 3): implicated, CEC (P{KK110584}unspecified) PMID:36074901 | implicated via orthology, IEA based on ATP6V0C (Hsa)
- Vha16-2 (Vacuolar H[+] ATPase 16kD subunit 2): implicated via orthology, IEA based on ATP6V0C (Hsa)
- Vha16-5 (Vacuolar H[+] ATPase 16kD subunit 5): implicated via orthology, IEA based on ATP6V0C (Hsa)

Disease: early-onset epilepsy 3
An epilepsy characterized by infantile or childhood onset of various types of seizures with variable global developmental delay and intellectual disability that has material basis in heterozygous mutation in the ATP6V0C gene on chromosome 16p13.3.
Identifier: DOID:0070472
Synonyms: early-onset epilepsy 3 with or without developmental delay; EPEO3
Parent terms: is a autosomal dominant disease; is a early-onset epilepsy
